Elevated expression in pericyte (brain cell type)
Homo sapiens, Human Protein Atlas

Genes (561):
- A2M: (group enriched, 487.5 nCPM)
- A4GALT: (group enriched, 67.6 nCPM)
- ABCA9: (group enriched, 471.6 nCPM)
- ABCC9: (cell type enhanced, 470.3 nCPM)
- ABO (ABO, alpha 1-3-N-acetylgalactosaminyltransferase and alpha 1-3-galactosyltransferase): (cell type enhanced, 115.4 nCPM)
- AC132217.2: (group enriched, 10.2 nCPM)
- ACSS3: (group enriched, 312.5 nCPM)
- ADA: (cell type enhanced, 12.3 nCPM)
- ADAM33 (ADAM metallopeptidase domain 33): (cell type enhanced, 125.8 nCPM)
- ADAMTS7: (group enriched, 13.6 nCPM)
- ADAMTSL5 (ADAMTS like 5): (group enriched, 9.0 nCPM)
- ADAP2: (group enriched, 150.9 nCPM)
- ADGRA2: (cell type enhanced, 98.3 nCPM)
- ADGRD1: (cell type enhanced, 161.1 nCPM)
- ADGRE2 (adhesion G protein-coupled receptor E2): (cell type enhanced, 23.3 nCPM)
- ADGRF5 (adhesion G protein-coupled receptor F5): (group enriched, 289.3 nCPM)
- ADH1B: (group enriched, 47.6 nCPM)
- ADIRF: (cell type enhanced, 231.9 nCPM)
- ADISSP (adipose secreted signaling protein): (cell type enhanced, 110.8 nCPM)
- ADORA2A (adenosine A2a receptor): (cell type enhanced, 95.5 nCPM)
- ADORA2B: (cell type enhanced, 75.6 nCPM)
- ADRA2C: (cell type enhanced, 42.4 nCPM)
- AFAP1L2: (group enriched, 117.4 nCPM)
- AGPAT2: (cell type enhanced, 24.4 nCPM)
- AGRN: (cell type enriched, 18.6 nCPM)
- AGTR1: (cell type enhanced, 13.7 nCPM)
- AJUBA: (cell type enhanced, 16.6 nCPM)
- ALS2CL (ALS2 C-terminal like): (cell type enhanced, 21.5 nCPM)
- ALX1 (ALX homeobox 1): (cell type enhanced, 2.5 nCPM)
- ALX3: (group enriched, 6.2 nCPM)
- AMELX: (cell type enhanced, 1.1 nCPM)
- AMELY: (group enriched, 1.7 nCPM)
- AMOTL2: (cell type enhanced, 12.2 nCPM)
- ANGPTL8: (cell type enhanced, 1.5 nCPM)
- ANPEP: (cell type enriched, 83.6 nCPM)
- ANXA5: (cell type enhanced, 160.5 nCPM)
- ARHGAP10: (group enriched, 1098.7 nCPM)
- ARHGAP29: (cell type enhanced, 1467.9 nCPM)
- ARHGAP42: (cell type enhanced, 1081.0 nCPM)
- ARHGAP6: (cell type enhanced, 708.4 nCPM)
- ARHGDIB: (group enriched, 87.4 nCPM)
- ARHGEF17: (cell type enhanced, 233.6 nCPM)
- ARID5A: (group enriched, 40.6 nCPM)
- ARPC1B: (group enriched, 63.7 nCPM)
- ASB11: (cell type enhanced, 1.7 nCPM)
- ASPN (asporin): (group enriched, 63.3 nCPM)
- ATP1A2: (cell type enhanced, 5546.4 nCPM)
- ATP2A3: (cell type enhanced, 29.5 nCPM)
- AVPR1A (arginine vasopressin receptor 1A): (group enriched, 7.6 nCPM)
- AXL (AXL receptor tyrosine kinase): (cell type enhanced, 261.6 nCPM)
- B3GNT2: (cell type enhanced, 90.7 nCPM)
- B3GNT8: (cell type enhanced, 1.2 nCPM)
- BAIAP2L1: (cell type enhanced, 45.4 nCPM)
- BATF2: (cell type enhanced, 6.4 nCPM)
- BCAM: (group enriched, 138.1 nCPM)
- BGN: (group enriched, 494.2 nCPM)
- BLTP1: (cell type enhanced, 1439.7 nCPM)
- BNC1: (cell type enhanced, 1.9 nCPM)
- BPI: (group enriched, 1.5 nCPM)
- BSG: (cell type enhanced, 477.6 nCPM)
- BST1: (cell type enhanced, 19.8 nCPM)
- BST2: (cell type enhanced, 71.5 nCPM)
- BTG1: (cell type enhanced, 231.5 nCPM)
- C12orf57: (cell type enhanced, 118.5 nCPM)
- C16orf89: (group enriched, 31.2 nCPM)
- C1orf167: (cell type enhanced, 4.2 nCPM)
- C1QTNF1: (group enriched, 246.7 nCPM)
- C1QTNF2 (C1q and TNF related 2): (cell type enhanced, 19.3 nCPM)
- C1QTNF7: (cell type enhanced, 53.1 nCPM)
- C2CD2: (cell type enhanced, 432.8 nCPM)
- C8orf58: (cell type enhanced, 9.8 nCPM)
- C9orf153: (cell type enhanced, 40.5 nCPM)
- CA2: (cell type enhanced, 293.5 nCPM)
- CA4: (group enriched, 330.1 nCPM)
- CALD1: (group enriched, 1943.5 nCPM)
- CALHM5: (group enriched, 11.0 nCPM)
- CASP12: (cell type enhanced, 16.0 nCPM)
- CASP4: (group enriched, 22.5 nCPM)
- CASP7: (group enriched, 19.5 nCPM)
- CAV1 (caveolin 1): (group enriched, 112.7 nCPM)
- CAV2: (group enriched, 93.5 nCPM)
- CAVIN3: (group enriched, 113.3 nCPM)
- CCDC102A (coiled-coil domain containing 102A): (cell type enhanced, 8.8 nCPM)
- CCDC102B: (cell type enhanced, 370.8 nCPM)
- CCDC141: (group enriched, 125.9 nCPM)
- CCDC86: (cell type enhanced, 13.5 nCPM)
- CCL26: (group enriched, 4.0 nCPM)
- CCM2L: (group enriched, 81.7 nCPM)
- CCND1: (group enriched, 40.5 nCPM)
- CD151: (group enriched, 165.3 nCPM)
- CD248: (group enriched, 51.6 nCPM)
- CD38: (group enriched, 120.4 nCPM)
- CD4: (cell type enhanced, 48.5 nCPM)
- CD40 (CD40 molecule): (cell type enhanced, 32.3 nCPM)
- CD63 (CD63 molecule): (cell type enhanced, 302.4 nCPM)
- CD9: (cell type enhanced, 336.9 nCPM)
- CD99 (CD99 molecule (Xg blood group)): (cell type enhanced, 7.7 nCPM)
- CDC42EP1: (cell type enhanced, 38.6 nCPM)
- CDC42EP2: (cell type enhanced, 14.8 nCPM)
- CDC42EP5: (cell type enhanced, 13.2 nCPM)
- CDC50B: (group enriched, 16.6 nCPM)
- CDH6: (cell type enhanced, 1000.4 nCPM)
- CDKN1C: (cell type enhanced, 77.5 nCPM)
- CFH: (group enriched, 401.5 nCPM)
- CFHR3: (cell type enhanced, 2.5 nCPM)
- CHST14: (group enriched, 8.0 nCPM)
- CLCN1: (cell type enhanced, 2.0 nCPM)
- CLIC1 (CLIC family member 1): (group enriched, 74.9 nCPM)
- CLMN: (cell type enhanced, 600.1 nCPM)
- CNGA1: (cell type enhanced, 67.8 nCPM)
- CNN2: (group enriched, 17.1 nCPM)
- COBLL1: (group enriched, 1684.9 nCPM)
- COL1A2: (cell type enhanced, 374.1 nCPM)
- COL27A1: (group enriched, 73.0 nCPM)
- COL4A3: (cell type enhanced, 641.2 nCPM)
- COL4A4: (cell type enhanced, 416.8 nCPM)
- COL5A3: (cell type enhanced, 222.4 nCPM)
- COL6A1 (collagen type VI alpha 1 chain): (cell type enhanced, 248.6 nCPM)
- COL6A2 (collagen type VI alpha 2 chain): (group enriched, 243.9 nCPM)
- COLEC12: (group enriched, 2132.7 nCPM)
- COPZ2: (group enriched, 11.2 nCPM)
- COX4I2: (group enriched, 62.7 nCPM)
- COX7A1: (cell type enhanced, 98.4 nCPM)
- COXFA4L2: (cell type enriched, 1113.6 nCPM)
- CPM: (cell type enhanced, 469.3 nCPM)
- CPPED1: (cell type enhanced, 169.1 nCPM)
- CPT1A: (cell type enhanced, 122.6 nCPM)
- CRACR2B: (cell type enhanced, 12.3 nCPM)
- CSAG1: (cell type enriched, 13.8 nCPM)
- CSPG4: (group enriched, 105.3 nCPM)
- CSRP2: (group enriched, 156.9 nCPM)
- CTDSP1: (cell type enhanced, 68.1 nCPM)
- CYB5R3: (cell type enhanced, 191.9 nCPM)
- CYBA (cytochrome b-245 alpha chain): (group enriched, 163.0 nCPM)
- CYP4A11: (cell type enhanced, 1.3 nCPM)
- CYSLTR2: (cell type enriched, 426.1 nCPM)
- CYTH3: (cell type enhanced, 612.3 nCPM)
- DAAM2: (group enriched, 567.6 nCPM)
- DACH1: (cell type enhanced, 1190.8 nCPM)
- DCBLD1: (cell type enhanced, 105.1 nCPM)
- DCN: (group enriched, 1333.3 nCPM)
- DDAH2: (group enriched, 44.6 nCPM)
- DEFB124: (cell type enhanced, 2.6 nCPM)
- DENND2A: (cell type enhanced, 336.9 nCPM)
- DENND2B: (cell type enhanced, 460.3 nCPM)
- DHRS4L2: (cell type enhanced, 2.9 nCPM)
- DIO3: (cell type enriched, 3.1 nCPM)
- DIPK1C: (group enriched, 13.7 nCPM)
- DLC1: (group enriched, 9442.6 nCPM)
- DOCK6 (dedicator of cytokinesis 6): (cell type enhanced, 231.2 nCPM)
- DPPA4: (cell type enhanced, 2.2 nCPM)
- EBF1: (group enriched, 3043.0 nCPM)
- ECE1: (cell type enhanced, 258.7 nCPM)
- ECM1 (extracellular matrix protein 1): (cell type enhanced, 47.5 nCPM)
- ECM2: (group enriched, 170.0 nCPM)
- EDNRA: (group enriched, 307.5 nCPM)
- EFEMP2: (cell type enhanced, 48.8 nCPM)
- EFHD1: (cell type enhanced, 271.6 nCPM)
- EHBP1L1: (group enriched, 47.0 nCPM)
- EHD2: (group enriched, 142.0 nCPM)
- EMILIN1: (cell type enhanced, 30.2 nCPM)
- EMP2: (cell type enhanced, 119.1 nCPM)
- EMP3: (cell type enhanced, 119.2 nCPM)
- EMX2: (cell type enhanced, 26.3 nCPM)
- ENPEP: (group enriched, 81.0 nCPM)
- ENSG00000254979: (cell type enhanced, 1.2 nCPM)
- ENSG00000258311: (cell type enhanced, 1.9 nCPM)
- ENSG00000282218: (cell type enhanced, 12.2 nCPM)
- EPAS1: (group enriched, 727.1 nCPM)
- EPHA2: (group enriched, 45.1 nCPM)
- EPHX1: (cell type enhanced, 153.9 nCPM)
- EPHX3: (group enriched, 7.0 nCPM)
- EPS8 (EGFR pathway substrate 8, signaling adaptor): (group enriched, 3175.1 nCPM)
- EPS8L1: (cell type enhanced, 2.7 nCPM)
- EPSTI1: (group enriched, 154.9 nCPM)
- ERBB2: (group enriched, 14.2 nCPM)
- ESAM: (group enriched, 113.9 nCPM)
- ETS1 (ETS proto-oncogene 1, transcription factor): (group enriched, 441.8 nCPM)
- ETV7 (ETS variant transcription factor 7): (group enriched, 12.4 nCPM)
- EVA1B: (group enriched, 112.9 nCPM)
- EVC2: (group enriched, 22.7 nCPM)
- F10 (coagulation factor X): (cell type enhanced, 28.0 nCPM)
- FABP4: (cell type enhanced, 6.8 nCPM)
- FAM162B: (cell type enriched, 269.0 nCPM)
- FANCE: (cell type enhanced, 14.5 nCPM)
- FAS: (group enriched, 33.9 nCPM)
- FBXO39: (cell type enhanced, 3.1 nCPM)
- FCGRT: (cell type enhanced, 58.0 nCPM)
- FERMT2: (cell type enhanced, 324.0 nCPM)
- FGF1: (cell type enhanced, 375.4 nCPM)
- FHL5: (group enriched, 419.1 nCPM)
- FKBP10: (cell type enhanced, 41.2 nCPM)
- FMO1: (group enriched, 4.4 nCPM)
- FMO3: (group enriched, 37.4 nCPM)
- FN1: (cell type enhanced, 1227.5 nCPM)
- FOXC1: (group enriched, 74.8 nCPM)
- FOXC2: (group enriched, 61.8 nCPM)
- FOXD1: (group enriched, 141.0 nCPM)
- FOXD2: (group enriched, 9.0 nCPM)
- FOXF2: (group enriched, 82.6 nCPM)
- FOXL1: (group enriched, 25.9 nCPM)
- FOXQ1: (cell type enhanced, 64.2 nCPM)
- FOXS1: (cell type enhanced, 76.2 nCPM)
- FRMD3: (cell type enhanced, 1293.7 nCPM)
- FRMD6: (cell type enhanced, 346.6 nCPM)
- FRZB: (group enriched, 309.0 nCPM)
- FSTL1: (group enriched, 134.4 nCPM)
- FZD1 (frizzled class receptor 1): (cell type enhanced, 27.8 nCPM)
- FZD10: (group enriched, 23.2 nCPM)
- FZD9: (group enriched, 10.2 nCPM)
- G6PC2: (cell type enhanced, 2.2 nCPM)
- GABRE: (cell type enhanced, 48.6 nCPM)
- GBGT1: (cell type enhanced, 30.3 nCPM)
- GEM: (group enriched, 45.8 nCPM)
- GGT1: (group enriched, 5.9 nCPM)
- GGT5: (cell type enriched, 440.7 nCPM)
- GIPC3: (cell type enhanced, 3.5 nCPM)
- GJA4: (group enriched, 92.0 nCPM)
- GJA5 (gap junction protein alpha 5): (group enriched, 18.6 nCPM)
- GJC1: (group enriched, 520.7 nCPM)
- GNG11: (cell type enhanced, 271.2 nCPM)
- GPC5 (glypican 5): (cell type enhanced, 5675.4 nCPM)
- GPER1: (cell type enriched, 311.3 nCPM)
- GPRC5C: (group enriched, 153.3 nCPM)
- GPX8 (glutathione peroxidase 8 (putative)): (cell type enhanced, 12.1 nCPM)
- GRK5: (cell type enhanced, 461.8 nCPM)
- GRM3: (cell type enhanced, 3059.1 nCPM)
- GRM8: (cell type enhanced, 2109.3 nCPM)
- GSDMD: (group enriched, 12.0 nCPM)
- GSN: (group enriched, 270.4 nCPM)
- GSTP1: (cell type enhanced, 267.8 nCPM)
- HBB: (cell type enhanced, 24.6 nCPM)
- HCAR1: (cell type enhanced, 4.0 nCPM)
- HEPH (hephaestin): (group enriched, 50.0 nCPM)
- HES1: (group enriched, 77.6 nCPM)
- HES4: (group enriched, 1049.2 nCPM)
- HEY2 (hes related family bHLH transcription factor with YRPW motif 2): (cell type enhanced, 151.4 nCPM)
- HEYL (hes related family bHLH transcription factor with YRPW motif like): (group enriched, 81.3 nCPM)
- HIC1: (group enriched, 102.7 nCPM)
- HIGD1B: (group enriched, 452.8 nCPM)
- HINT2: (cell type enhanced, 1.1 nCPM)
- HRC: (group enriched, 25.1 nCPM)
- HSPA2: (cell type enhanced, 75.0 nCPM)
- HSPB7: (group enriched, 9.2 nCPM)
- HTR1F: (cell type enhanced, 44.6 nCPM)
- IFI35: (cell type enhanced, 25.2 nCPM)
- IFITM2: (group enriched, 790.1 nCPM)
- IFITM3: (group enriched, 688.4 nCPM)
- IGF2: (group enriched, 307.1 nCPM)
- IGFBP7: (group enriched, 2548.6 nCPM)
- IL1R1: (cell type enhanced, 102.9 nCPM)
- IL40: (cell type enhanced, 1.7 nCPM)
- INKA1: (cell type enhanced, 9.6 nCPM)
- IRAG1: (cell type enhanced, 97.7 nCPM)
- ISG15: (cell type enhanced, 86.4 nCPM)
- ISYNA1: (group enriched, 385.1 nCPM)
- ITGA1: (cell type enhanced, 578.6 nCPM)
- ITGA10 (integrin subunit alpha 10): (cell type enhanced, 159.6 nCPM)
- ITGA7: (cell type enhanced, 202.3 nCPM)
- ITIH5: (cell type enhanced, 1626.0 nCPM)
- ITM2C: (cell type enhanced, 380.7 nCPM)
- ITPRIP: (group enriched, 13.3 nCPM)
- JAG1: (cell type enhanced, 204.2 nCPM)
- JUP: (cell type enhanced, 38.9 nCPM)
- KANK2: (group enriched, 158.1 nCPM)
- KANK3: (group enriched, 146.5 nCPM)
- KCNE3: (group enriched, 20.2 nCPM)
- KCNE4: (cell type enhanced, 236.0 nCPM)
- KCNJ8: (cell type enriched, 92.6 nCPM)
- KCNK3: (cell type enhanced, 66.0 nCPM)
- KCTD11 (potassium channel tetramerization domain containing 11): (cell type enhanced, 5.9 nCPM)
- KIAA0040: (cell type enhanced, 30.1 nCPM)
- KIF26A: (cell type enhanced, 9.7 nCPM)
- KIRREL1: (cell type enhanced, 230.7 nCPM)
- KLF11: (cell type enhanced, 22.2 nCPM)
- KLHDC8B: (cell type enhanced, 54.6 nCPM)
- KLHL33: (cell type enhanced, 2.3 nCPM)
- KLLN: (cell type enhanced, 3.1 nCPM)
- KRTCAP2: (cell type enhanced, 13.3 nCPM)
- L1TD1: (cell type enhanced, 4.3 nCPM)
- LAMA2: (group enriched, 4582.9 nCPM)
- LAMA4: (cell type enhanced, 384.4 nCPM)
- LAMB2: (cell type enhanced, 147.6 nCPM)
- LAMC3: (group enriched, 292.5 nCPM)
- LBH: (group enriched, 210.7 nCPM)
- LBX2: (cell type enhanced, 2.7 nCPM)
- LCN1: (cell type enhanced, 2.2 nCPM)
- LEF1: (cell type enhanced, 340.2 nCPM)
- LEPROT: (cell type enhanced, 2.5 nCPM)
- LGALS1: (cell type enhanced, 504.3 nCPM)
- LGALS3BP: (cell type enhanced, 87.0 nCPM)
- LHFPL6: (cell type enhanced, 2705.2 nCPM)
- LMNA: (cell type enhanced, 159.9 nCPM)
- LMOD3: (cell type enhanced, 11.2 nCPM)
- LPL: (group enriched, 236.7 nCPM)
- LRRC32: (group enriched, 66.5 nCPM)
- LRRN4CL: (group enriched, 5.7 nCPM)
- LTBR: (cell type enhanced, 39.1 nCPM)
- LUM: (group enriched, 27.4 nCPM)
- LY6K: (cell type enhanced, 1.5 nCPM)
- LYPD3: (cell type enhanced, 2.0 nCPM)
- LZTS1: (cell type enhanced, 290.7 nCPM)
- MAOA: (cell type enhanced, 107.4 nCPM)
- MAP3K20: (cell type enhanced, 340.7 nCPM)
- MBOAT1: (cell type enhanced, 61.8 nCPM)
- MDFI: (group enriched, 16.4 nCPM)
- MELTF: (cell type enhanced, 93.3 nCPM)
- MFGE8: (cell type enhanced, 250.7 nCPM)
- MGLL: (cell type enhanced, 861.6 nCPM)
- MGP: (group enriched, 105.7 nCPM)
- MNDA: (cell type enhanced, 70.3 nCPM)
- MOCS1: (cell type enhanced, 49.1 nCPM)
- MPIG6B: (cell type enhanced, 2.4 nCPM)
- MPPED2: (cell type enhanced, 819.8 nCPM)
- MRC2: (cell type enhanced, 222.5 nCPM)
- MSC: (cell type enhanced, 15.5 nCPM)
- MUSTN1 (musculoskeletal, embryonic nuclear protein 1): (group enriched, 410.9 nCPM)
- MXRA5: (group enriched, 34.6 nCPM)
- MXRA8: (cell type enhanced, 117.7 nCPM)
- MYF6 (myogenic factor 6): (cell type enhanced, 1.2 nCPM)
- MYL12A: (cell type enhanced, 144.1 nCPM)
- MYL3: (cell type enriched, 44.8 nCPM)
- MYO1B (myosin IB): (group enriched, 1572.8 nCPM)
- MYO1C: (cell type enhanced, 74.7 nCPM)
- MYOF: (cell type enhanced, 248.4 nCPM)
- MYOM1: (cell type enhanced, 169.9 nCPM)
- NAALADL1: (cell type enhanced, 6.6 nCPM)
- NBL1: (cell type enhanced, 170.6 nCPM)
- NDC80: (group enriched, 3.6 nCPM)
- NEURL1B: (cell type enhanced, 127.2 nCPM)
- NFATC4: (group enriched, 76.1 nCPM)
- NIBAN2: (cell type enhanced, 55.5 nCPM)
- NID1: (cell type enhanced, 269.7 nCPM)
- NKX6-1: (group enriched, 21.5 nCPM)
- NODAL: (cell type enriched, 25.9 nCPM)
- NOSTRIN: (group enriched, 148.3 nCPM)
- NOTCH3: (group enriched, 876.5 nCPM)
- NR2F1: (cell type enhanced, 405.7 nCPM)
- NR2F2: (group enriched, 559.7 nCPM)
- NRM: (cell type enhanced, 7.1 nCPM)
- NT5DC2: (cell type enhanced, 86.4 nCPM)
- NUPR1: (group enriched, 59.7 nCPM)
- OAF: (cell type enhanced, 125.7 nCPM)
- OLAH: (cell type enhanced, 8.9 nCPM)
- OLFML1: (group enriched, 28.8 nCPM)
- OLFML2A: (group enriched, 65.5 nCPM)
- OLFML3: (group enriched, 32.0 nCPM)
- OR2A1: (cell type enhanced, 1.5 nCPM)
- OR2F1: (cell type enhanced, 2.8 nCPM)
- OR7C1: (cell type enriched, 63.5 nCPM)
- P2RX3 (purinergic receptor P2X 3): (cell type enhanced, 3.4 nCPM)
- P2RY14: (cell type enriched, 985.4 nCPM)
- P2RY2: (cell type enhanced, 3.3 nCPM)
- PAG1: (cell type enhanced, 609.7 nCPM)
- PALD1: (cell type enhanced, 398.3 nCPM)
- PAPSS2: (cell type enhanced, 366.8 nCPM)
- PARD3 (par-3 family cell polarity regulator): (cell type enhanced, 2229.7 nCPM)
- PAWR (pro-apoptotic WT1 regulator): (cell type enhanced, 263.1 nCPM)
- PCBP3: (cell type enhanced, 591.6 nCPM)
- PCDH18: (cell type enhanced, 123.4 nCPM)
- PCOLCE2: (cell type enhanced, 64.2 nCPM)
- PDE4C: (group enriched, 107.6 nCPM)
- PDE7B: (cell type enhanced, 2559.7 nCPM)
- PDE8B: (cell type enhanced, 1895.2 nCPM)
- PDGFRB: (cell type enhanced, 1272.1 nCPM)
- PDLIM2: (cell type enhanced, 108.8 nCPM)
- PDLIM4: (group enriched, 8.6 nCPM)
- PEAR1: (group enriched, 113.4 nCPM)
- PGF: (group enriched, 117.7 nCPM)
- PGR: (group enriched, 55.4 nCPM)
- PHETA2: (group enriched, 6.6 nCPM)
- PHLDB2: (cell type enhanced, 431.3 nCPM)
- PHLDB3 (pleckstrin homology like domain family B member 3): (cell type enhanced, 87.5 nCPM)
- PIK3CD: (group enriched, 237.2 nCPM)
- PIK3R6: (group enriched, 66.5 nCPM)
- PLA2R1: (cell type enhanced, 230.1 nCPM)
- PLAC9: (group enriched, 205.0 nCPM)
- PLAU: (group enriched, 6.9 nCPM)
- PLBD1: (group enriched, 9.1 nCPM)
- PLCB4: (cell type enhanced, 1570.4 nCPM)
- PLCE1: (cell type enhanced, 715.0 nCPM)
- PLEKHG2: (group enriched, 93.6 nCPM)
- PLEKHG3: (cell type enhanced, 98.4 nCPM)
- PLEKHH3 (pleckstrin homology, MyTH4 and FERM domain containing H3): (cell type enhanced, 63.1 nCPM)
- PLOD1: (group enriched, 135.8 nCPM)
- PLSCR1 (phospholipid scramblase 1): (cell type enhanced, 148.7 nCPM)
- PLSCR4: (group enriched, 169.2 nCPM)
- PLXDC1 (plexin domain containing 1): (cell type enriched, 696.1 nCPM)
- PLXND1: (cell type enhanced, 70.6 nCPM)
- PMEPA1: (cell type enhanced, 206.7 nCPM)
- PON3: (group enriched, 32.7 nCPM)
- PRDX4: (cell type enhanced, 43.5 nCPM)
- PRELP: (group enriched, 443.8 nCPM)
- PRG2: (cell type enhanced, 1.1 nCPM)
- PRKG1: (cell type enhanced, 4323.8 nCPM)
- PRMT2IP: (cell type enhanced, 13.6 nCPM)
- PRRX1: (group enriched, 284.5 nCPM)
- PSMB10: (cell type enhanced, 4.5 nCPM)
- PSMD9: (cell type enhanced, 2.3 nCPM)
- PSME1: (cell type enhanced, 60.8 nCPM)
- PTEN: (cell type enhanced, 1886.3 nCPM)
- PTER (phosphotriesterase related): (group enriched, 20.5 nCPM)
- PTGDR2: (cell type enriched, 135.3 nCPM)
- PTGDS: (cell type enhanced, 1242.5 nCPM)
- PTGER1: (cell type enhanced, 3.0 nCPM)
- PTH1R: (cell type enriched, 798.2 nCPM)
- PTN (pleiotrophin): (cell type enhanced, 1366.0 nCPM)
- PTPRK: (cell type enhanced, 3521.5 nCPM)
- PYGM: (group enriched, 20.4 nCPM)
- RAB42: (cell type enhanced, 1.4 nCPM)
- RADIL: (cell type enhanced, 70.8 nCPM)
- RARRES2: (group enriched, 75.4 nCPM)
- RASGRP2: (cell type enhanced, 98.7 nCPM)
- RASL11A: (group enriched, 47.9 nCPM)
- RASL12: (group enriched, 112.9 nCPM)
- RBPMS: (cell type enhanced, 874.4 nCPM)
- RBPMS2: (group enriched, 54.4 nCPM)
- RDH5: (cell type enhanced, 1.4 nCPM)
- RELL1: (cell type enhanced, 180.9 nCPM)
- REM1: (group enriched, 77.3 nCPM)
- RERGL: (group enriched, 799.9 nCPM)
- RFTN1: (cell type enhanced, 311.8 nCPM)
- RGL3: (cell type enhanced, 42.1 nCPM)
- RGS4: (cell type enhanced, 274.4 nCPM)
- RGS5: (cell type enriched, 1979.3 nCPM)
- RHBDF1: (group enriched, 26.9 nCPM)
- RHOC: (cell type enhanced, 118.1 nCPM)
- RHOJ: (cell type enhanced, 617.3 nCPM)
- RIPOR3: (cell type enhanced, 360.0 nCPM)
- RNASE4 (ribonuclease A family member 4): (cell type enhanced, 19.5 nCPM)
- RNF135: (cell type enhanced, 44.6 nCPM)
- RNF152: (group enriched, 830.7 nCPM)
- RRAD: (group enriched, 66.8 nCPM)
- RRAS: (group enriched, 120.1 nCPM)
- S100A11: (group enriched, 115.3 nCPM)
- S1PR3: (group enriched, 89.9 nCPM)
- SAMD9: (cell type enhanced, 33.2 nCPM)
- SDHD: (cell type enhanced, 2.5 nCPM)
- SELENBP1: (cell type enhanced, 67.5 nCPM)
- SERPINB1: (group enriched, 52.0 nCPM)
- SERPING1: (group enriched, 114.2 nCPM)
- SERPINH1: (cell type enhanced, 75.1 nCPM)
- SESN3: (cell type enhanced, 702.2 nCPM)
- SGCA (sarcoglycan alpha): (group enriched, 7.7 nCPM)
- SH3RF1: (cell type enhanced, 748.4 nCPM)
- SIGIRR: (cell type enhanced, 77.8 nCPM)
- SIPA1: (group enriched, 35.0 nCPM)
- SIRPG: (group enriched, 7.1 nCPM)
- SIX1: (group enriched, 28.3 nCPM)
- SIX5: (group enriched, 14.6 nCPM)
- SLC12A2: (cell type enhanced, 922.1 nCPM)
- SLC12A4: (cell type enhanced, 29.3 nCPM)
- SLC12A7: (cell type enriched, 581.5 nCPM)
- SLC19A1 (solute carrier family 19 member 1): (cell type enriched, 1430.9 nCPM)
- SLC20A2: (cell type enhanced, 2226.2 nCPM)
- SLC2A4 (solute carrier family 2 member 4): (group enriched, 27.1 nCPM)
- SLC30A10: (cell type enriched, 1371.5 nCPM)
- SLC38A11: (group enriched, 1722.3 nCPM)
- SLC40A1: (cell type enhanced, 129.1 nCPM)
- SLC43A3: (cell type enhanced, 18.6 nCPM)
- SLC4A11: (cell type enhanced, 24.4 nCPM)
- SLC51B: (group enriched, 4.3 nCPM)
- SLC6A1: (cell type enhanced, 2290.5 nCPM)
- SLC6A12: (cell type enriched, 1055.4 nCPM)
- SLC6A13: (group enriched, 665.0 nCPM)
- SLC9A1: (cell type enhanced, 109.2 nCPM)
- SMIM3: (group enriched, 115.6 nCPM)
- SMOC2: (cell type enhanced, 448.8 nCPM)
- SMTN: (cell type enhanced, 88.0 nCPM)
- SNAI2: (cell type enhanced, 10.7 nCPM)
- SNRK: (cell type enhanced, 901.4 nCPM)
- SNTB1: (cell type enhanced, 772.3 nCPM)
- SNX33: (cell type enhanced, 19.5 nCPM)
- SORBS3: (cell type enhanced, 132.4 nCPM)
- SPARC (secreted protein acidic and cysteine rich): (cell type enhanced, 516.5 nCPM)
- SPRY1: (cell type enhanced, 65.7 nCPM)
- SQOR: (group enriched, 18.3 nCPM)
- SSC5D: (cell type enhanced, 23.2 nCPM)
- STAC: (cell type enhanced, 188.6 nCPM)
- STARD8: (cell type enhanced, 110.6 nCPM)
- STING1: (group enriched, 60.4 nCPM)
- STOM: (cell type enhanced, 212.8 nCPM)
- SUSD2: (cell type enhanced, 15.0 nCPM)
- SYDE1: (cell type enhanced, 66.2 nCPM)
- SYNE2: (group enriched, 517.6 nCPM)
- SYNGR2: (group enriched, 43.8 nCPM)
- SYNM: (cell type enhanced, 115.9 nCPM)
- TAGLN2: (cell type enhanced, 102.0 nCPM)
- TBL1Y: (cell type enhanced, 88.2 nCPM)
- TBX15: (group enriched, 64.1 nCPM)
- TBX18: (cell type enhanced, 166.4 nCPM)
- TBX2: (group enriched, 228.0 nCPM)
- TBX3: (group enriched, 137.8 nCPM)
- TBXA2R: (cell type enriched, 43.3 nCPM)
- TCF15: (group enriched, 19.1 nCPM)
- TCF7L1: (group enriched, 179.3 nCPM)
- TCIRG1: (group enriched, 20.7 nCPM)
- TDRD1: (cell type enhanced, 17.2 nCPM)
- TEAD2: (cell type enhanced, 30.2 nCPM)
- TEAD3: (cell type enhanced, 28.2 nCPM)
- TECR: (cell type enhanced, 182.7 nCPM)
- TESC: (cell type enhanced, 376.3 nCPM)
- TFF3: (group enriched, 1.1 nCPM)
- TFPI: (group enriched, 575.2 nCPM)
- TFPI2: (cell type enhanced, 10.2 nCPM)
- TGFB1I1: (group enriched, 69.6 nCPM)
- TGFBR2 (transforming growth factor beta receptor 2): (group enriched, 296.7 nCPM)
- TIMP1: (cell type enhanced, 150.2 nCPM)
- TIMP3: (group enriched, 612.5 nCPM)
- TINAGL1: (group enriched, 174.1 nCPM)
- TIPE1: (cell type enhanced, 30.7 nCPM)
- TMC4: (group enriched, 29.8 nCPM)
- TMEM109: (cell type enhanced, 69.8 nCPM)
- TMEM200B: (group enriched, 16.0 nCPM)
- TMEM204: (cell type enhanced, 79.0 nCPM)
- TMEM273: (cell type enhanced, 26.2 nCPM)
- TMEM35B: (cell type enhanced, 1.3 nCPM)
- TMEM51: (cell type enhanced, 118.2 nCPM)
- TMSB15A: (cell type enhanced, 2.2 nCPM)
- TNFSF12: (cell type enhanced, 81.6 nCPM)
- TNIP2: (cell type enhanced, 23.3 nCPM)
- TNS1: (cell type enhanced, 433.0 nCPM)
- TNS2: (cell type enhanced, 281.9 nCPM)
- TOR4A: (group enriched, 13.6 nCPM)
- TP63: (group enriched, 102.4 nCPM)
- TRIB1: (cell type enhanced, 16.6 nCPM)
- TRIB2: (cell type enhanced, 136.4 nCPM)
- TRIM6 (tripartite motif containing 6): (cell type enhanced, 7.7 nCPM)
- TRIP10: (cell type enhanced, 26.3 nCPM)
- TRIP6: (cell type enhanced, 36.6 nCPM)
- TRPA1: (cell type enhanced, 10.3 nCPM)
- TRPC3: (cell type enriched, 950.2 nCPM)
- TRPC4 (transient receptor potential cation channel subfamily C member 4): (cell type enhanced, 396.7 nCPM)
- TSLP (thymic stromal lymphopoietin): (cell type enhanced, 4.1 nCPM)
- TSPAN4 (tetraspanin 4): (group enriched, 74.1 nCPM)
- TSPAN8: (group enriched, 14.6 nCPM)
- TUBB6: (cell type enhanced, 50.2 nCPM)
- TUSC1: (cell type enhanced, 45.8 nCPM)
- TXNIP: (cell type enhanced, 912.9 nCPM)
- UACA: (cell type enhanced, 506.0 nCPM)
- UPB1: (cell type enriched, 49.7 nCPM)
- UTRN: (cell type enhanced, 1749.0 nCPM)
- VAMP5: (cell type enhanced, 92.1 nCPM)
- VASN: (cell type enhanced, 25.7 nCPM)
- VASP: (cell type enhanced, 44.7 nCPM)
- VNN2: (group enriched, 9.6 nCPM)
- VSIG2: (group enriched, 11.1 nCPM)
- VSTM4 (V-set and transmembrane domain containing 4): (cell type enhanced, 116.2 nCPM)
- WDFY4: (group enriched, 215.2 nCPM)
- WNT6: (cell type enhanced, 38.8 nCPM)
- WTIP: (group enriched, 92.2 nCPM)
- XAF1: (cell type enhanced, 207.9 nCPM)
- YAP1: (group enriched, 191.6 nCPM)
- ZC3H11B: (cell type enhanced, 1.7 nCPM)
- ZEB1: (cell type enhanced, 2152.7 nCPM)
- ZFP57: (group enriched, 1.6 nCPM)
- ZFP92: (cell type enhanced, 9.1 nCPM)
- ZIC1: (cell type enhanced, 644.8 nCPM)
- ZIC4: (cell type enhanced, 77.2 nCPM)
- ZNF703: (cell type enhanced, 47.2 nCPM)
- ZP1 (zona pellucida glycoprotein 1): (group enriched, 13.1 nCPM)
